Disease: hypomyelinating leukodystrophy 14
Species: Rattus norvegicus
Database: Alliance of Genome Resources disease annotations
Description: A hypomyelinating leukodystrophy that is characterized by hypotonia, almost complete lack of motor or cognitive skills, and absent language development and that has material basis in homozygous mutation in the UFM1 gene on chromosome 13q13.
Identifier: DOID:0080296
Synonyms: HLD14; UFM1-RELATED CONDITION
Parent terms: is a autosomal recessive disease; is a hypomyelinating leukodystrophy
Evidence codes: IEA electronic annotation

Associated genes (1):
- Ufm1 (ubiquitin-fold modifier 1): implicated via orthology, IEA based on UFM1 (Hsa)
